Difficulty sleeping
Homo sapiens, DisGeNET, all sources

UMLS: C0235162
Class: Sign or Symptom

Score 0.1 to 0.3 (1):
PDGFRB

Score below 0.1, mostly text-mined (39):
- IL6 (interleukin 6)
- CSF2 (colony stimulating factor 2)
- LAMC2 (laminin subunit gamma 2)
- TNF (tumor necrosis factor)
- REM1 (RRAD and GEM like GTPase 1)
- BDNF (brain derived neurotrophic factor)
- BRCA1 (BRCA1 DNA repair associated)
- CHI3L1 (chitinase 3 like 1)
- CRP (C-reactive protein)
- CSN1S1 (casein alpha s1)
- ACE (angiotensin I converting enzyme)
- DPP4 (dipeptidyl peptidase 4)
- GAD1 (glutamate decarboxylase 1)
- GPT (glutamic--pyruvic transaminase)
- HTR2A (5-hydroxytryptamine receptor 2A)
- IGHG1 (immunoglobulin heavy constant gamma 1 (G1m marker))
- IL1B (interleukin 1 beta)
- KCNJ11 (potassium inwardly rectifying channel subfamily J member 11)
- LEP (leptin)
- MAOA (monoamine oxidase A)
- MAP6 (microtubule associated protein 6)
- SMCP (sperm mitochondria associated cysteine rich protein)
- MPO (myeloperoxidase)
- CNTN3 (contactin 3)
- ABCB1 (ATP binding cassette subfamily B member 1)
- PMCH (pro-melanin concentrating hormone)
- PSG5 (pregnancy specific beta-1-glycoprotein 5)
- ST13 (ST13 Hsp70 interacting protein)
- TTN (titin)
- VEGFA (vascular endothelial growth factor A)
- SUCLA2 (succinate-CoA ligase ADP-forming subunit beta)
- CLOCK (clock circadian regulator)
- STIP1 (stress induced phosphoprotein 1)
- MOCOS (molybdenum cofactor sulfurase)
- ZC4H2 (zinc finger C4H2-type containing)
- CHD8 (chromodomain helicase DNA binding protein 8)
- HOPX (HOP homeobox)
- LRRK2 (leucine rich repeat kinase 2)
- COPD (Pulmonary disease, chronic obstructive, severe early-onset)
